# Mce3R iModulon

Organism: Mycobacterium tuberculosis H37Rv
Source: iModulonDB, dataset modulome
Method: independent component analysis of an RNA expression compendium
Expression variance explained: 0.68%

Member genes:
- echA13 (Rv1935c): enoyl-CoA hydratase EchA13 [Lipid transport and metabolism]
- Rv1936: monooxygenase [Energy production and conversion]
- Rv1937: oxygenase [Energy production and conversion]
- Rv1939: oxidoreductase [Function unknown]
- yrbE3A (Rv1964): integral membrane protein [Secondary metabolites biosynthesis, transport, and catabolism]
- yrbE3B (Rv1965): integral membrane protein [Secondary metabolites biosynthesis, transport, and catabolism]
- mce3A (Rv1966): Mce family protein Mce3A [Secondary metabolites biosynthesis, transport, and catabolism]
- mce3B (Rv1967): Mce family protein Mce3B [Secondary metabolites biosynthesis, transport, and catabolism]
- mce3C (Rv1968): Mce family protein Mce3C [Secondary metabolites biosynthesis, transport, and catabolism]
- mce3D (Rv1969): Mce family protein Mce3D [Secondary metabolites biosynthesis, transport, and catabolism]
- lprM (Rv1970): Mce family lipoprotein LprM [Secondary metabolites biosynthesis, transport, and catabolism]
- mce3F (Rv1971): Mce family protein Mce3F [Secondary metabolites biosynthesis, transport, and catabolism]
- Rv1972: Mce associated membrane protein
- Rv1973: Mce associated membrane protein [Post-translational modification, protein turnover,and chaperones]
- Rv1974: membrane protein [Function unknown]

Regulator: mce3R
Function: Transcription factor that regulates the mce3 virulence operon
Category: Virulence/Persistence
Overlap with the known regulon: precision 50%, recall 80%
